microRNA set: UGAAUUA
Species: Mus musculus
Database: miEAA, miRBase Seed family mature

microRNAs (1):
mmu-miR-183-3p
